Organism: Homo sapiens
Source: Harmonizome dataset GO Biological Process Annotations 2025
Set type: biological process
Association: gene-biological process associations from curated gene annotations
Measurement: association by literature curation

Genes (61):
ANKRD17 APP ASNS AURKA BIRC5 C6orf89 CALR CCDC57 CCNB1 CCNY CCPG1 CDC25B CHEK1 CITED2 DUSP3 EIF4E EIF4EBP1 FGFR2 FOXA1 HCFC1 HSF1 LEF1 LGMN LONP1 LRP6
MAGEA4 MAPRE3 MARK4 MDM2 MEIS2 MSX1 NKX3-1 NUDT16 NUPR1 PKN2 PRKCA PROX1 PSMD10 PSRC1 PTK6 RAD23A RARA RGCC RPS15A RPS6KB1 SCAND3 SMOC2 SPHK1 SRPK2 TAL1
TBX3 TCF7L1 TGFB2 TGM1 TRIM21 TRIM32 TTL USP19 USP2 USP22 ZPR1

Set: positive regulation of cell cycle
Any process that activates or increases the rate or extent of progression through the cell cycle. (Gene Ontology, GO_0045787)
Link: http://amigo.geneontology.org/amigo/term/GO:0045787
